embryonic eye morphogenesis
Homo sapiens, Harmonizome dataset GO Biological Process Annotations 2023

The process occurring in the embryo by which the anatomical structures of the post-embryonic eye are generated and organized. (Gene Ontology, GO_0048048)

Link: http://amigo.geneontology.org/amigo/term/GO_0048048
Set type: biological process
Association: gene-biological process associations from curated gene annotations
Measurement: association by literature curation

Genes (10):
ALDH1A3, EFEMP1, FBN1, FBN2, KDM2B, MFAP2, MFAP5, RARG, TBX2, TH
